# Coffin-Siris syndrome 6

Organism: Rattus norvegicus
Source: Alliance of Genome Resources disease annotations
Evidence codes: IEA electronic annotation

A Coffin-Siris syndrome that is characterized by short stature, sparse hair, mild to severe intellectual disability, coarse facial features, and variable behavioral anomalies and that has material basis in heterozygous mutation in the ARID2 gene on chromosome 12q12.

Associated genes (1):
- Arid2 (AT-rich interaction domain 2): implicated via orthology, IEA based on ARID2 (Hsa)

Identifier: DOID:0080297
Synonyms: ARID2-RELATED BAFOPATHY; ARID2-RELATED CONDITION; ARID2-RELATED DISORDERS; CSS6
Parent terms: is a Coffin-Siris syndrome
